Organism: Homo sapiens
Source: Harmonizome dataset GeneRIF Biological Term Annotations
Set type: biological term
Association: gene-biological term associations from literature-supported statements describing functions of genes
Measurement: association by literature curation

Genes (125):
RNASE7, IKZF1, ITGA5, CA12, ZNF521, ACKR3, HOXA9, ESR1, EWSR1, SOX2, CCL5, EGFR, P2RY14, CA9, PTGS2, AQP4, CSF2RB, TNF, IL3, CD7, CSF3R, CADPS, CD99, CALR, TP73,
NOTCH1, DUX4L1, KITLG, MYCN, CES2, TAL1, NLRP3, NFKB1, PTBP1, CDK7, NCAM1, ITGA4, HLA-G, IDH1, VHL, KRAS, ITGB1, BMP7, KLF2, MSH2, JAG1, DICER1, BRCA2, DNAJC15, PRG4,
FN1, CD209, PDGFRA, HES1, RUNX1, MIXL1, SALL4, MAPK1, RB1, PROM1, SMAD7, HIF1A, ABCB1, CDKN2A, ETV6, BCR, AQP1, DDIT3, ERG, GLI1, SMARCB1, ABCG2, CCL2, ABL1, APP,
STAT5B, CD44, CIC, CD34, TLE5, PDE6B, CA2, SHARPIN, RARA, ZBTB32, RAC2, ALDH1A1, KDR, TP53, ICAM1, SOX17, MN1, CCNH, LYL1, EBF1, RREB1, MYC, BCL2, SKIL, CYSLTR1,
HBB, BMP4, CCR5, CLEC11A, SSTR1, H3-3A, ALDH1B1, AHI1, SOX9, CTNNB1, GATA2, KIT, CCR2, MAPK3, EPAS1, TRDMT1, TGFBR2, CSF2, MNAT1, LMO2, IL7R, BMP2, CXCL12, DLL1, FLI1

Gene set: primitive
